Organism: Xenopus laevis
Source: Xenbase phenotype annotations

Genes whose perturbation gives this phenotype (2):
- zbtb26.L (zinc finger and BTB domain containing 26 L homeolog): morpholino injection PMID:34946811
- zbtb26.S (zinc finger and BTB domain containing 26 S homeolog): morpholino injection PMID:34946811

Phenotype: abnormal thyroid primordium morphology
Any unspecified morphological anomaly of the thyroid primordium, such as, for example, abnormal shape or colour.
Identifier: XPO:0102218
Synonyms: abnormal morphology of thyroid primordium
